Organism: Homo sapiens
Source: Harmonizome dataset GO Molecular Function Annotations 2023
Set type: molecular function
Association: gene-molecular function associations from curated gene annotations
Measurement: association by literature curation

Genes (8):
- AFG2A (AAA ATPase AFG2A)
- ZNF622 (zinc finger protein 622)
- NVL (nuclear VCP like)
- AFG2B (AAA ATPase AFG2B)
- TMA16 (translation machinery associated 16 homolog)
- CINP (cyclin dependent kinase 2 interacting protein)
- ZNF593 (zinc finger protein 593)
- GTPBP4 (GTP binding protein 4)

Set: preribosome binding
Link: http://amigo.geneontology.org/amigo/term/GO:1990275
